Organism: Mus musculus
Source: MSigDB 2026.2.Mm, GO cellular component

Members (13):
- Abhd17a (abhydrolase domain containing 17A)
- Abhd17b (abhydrolase domain containing 17B)
- Akap5 (A kinase anchor protein 5)
- Ap3m1 (adaptor-related protein complex 3, mu 1 subunit)
- Myo5b (myosin VB)
- Rab11a (RAB11A, member RAS oncogene family)
- Rab11fip3 (RAB11 family interacting protein 3 (class II))
- Snx27 (sorting nexin family member 27)
- Stx12 (syntaxin 12)
- Tfrc (transferrin receptor)
- Tmub1 (transmembrane and ubiquitin-like domain containing 1)
- Vps26b (VPS26 retromer complex component B)
- Zdhhc2 (zinc finger, DHHC domain containing 2)

Set: GOCC_POSTSYNAPTIC_RECYCLING_ENDOSOME
postsynaptic recycling endosome
Exact source: GO:0098837
